Dbf4-dependent protein kinase complex
Xenopus tropicalis, Gene Ontology annotations

A heterodimeric protein complex required for the activation of DNA replication origins; comprises a catalytic subunit and a regulatory subunit (in Saccharomyces, Cdc7p and Dbf4p, respectively); complexes identified in other species generally contain proteins related to the Saccharomyces proteins.

Identifier: GO:0031431
Synonyms: DDK
Parent terms: is a nuclear protein-containing complex; is a serine/threonine protein kinase complex
Aspect: cellular component
Evidence codes: IBA biological aspect of ancestor

Genes annotated directly (2):
- dbf4 (DBF4 zinc finger): part of, IBA
- dbf4b (DBF4 zinc finger B): part of, IBA
